Organism: Homo sapiens
Source: PTMsigDB
Category: disease-associated sites curated by PhosphoSitePlus

Proteins with sites that go up (7):
- CREB1 (cAMP responsive element binding protein 1): S133 up; PMID 33661276
- CRYAB (crystallin alpha B): S59 up; PMID 28196893
- DPYSL2 (dihydropyrimidinase like 2): T555 up; PMID 21421798
- MLKL (mixed lineage kinase domain like pseudokinase): T357 up; PMID 25801023
- RIPK1 (receptor interacting serine/threonine kinase 1): S14 up; S15 up; S166 up; PMID 25801023
- RIPK3 (receptor interacting serine/threonine kinase 3): S227 up; PMID 25801023
- STAT3 (signal transducer and activator of transcription 3): Y705 up; PMID 32094172

Signature: multiple sclerosis
